GO term: endoplasmic reticulum tubular network
Species: Canis lupus familiaris
Database: Gene Ontology annotations
Description: A subcompartment of the endoplasmic reticulum consisting of tubules having membranes with high curvature in cross-section.
Identifier: GO:0071782
Synonyms: ER tubular network
Parent terms: is a endoplasmic reticulum subcompartment
Child terms with annotated genes: cortical endoplasmic reticulum (6); endoplasmic reticulum tubular network membrane (5)
Aspect: cellular component
Evidence codes: IBA biological aspect of ancestor; IEA electronic annotation

Genes annotated directly (2):
- ARL6IP1 (ARL6 interacting reticulophagy regulator 1): is active in, IBA
- PARP6 (poly(ADP-ribose) polymerase family member 6): is active in, IBA

Genes annotated directly: located in, IEA (8):
- ATL1 (atlastin GTPase 1)
- RNF41 (ring finger protein 41)
- RAB18 (RAB18, member RAS oncogene family)
- RTN4 (reticulon 4)
- REEP4 (receptor accessory protein 4)
- RETREG3 (reticulophagy regulator family member 3)
- ZFYVE27 (zinc finger FYVE-type containing 27)
- RAB10 (RAB10, member RAS oncogene family)

Genes annotated directly: is active in, IBA | located in, IEA (5):
LNPK PARP16 REEP1 REEP2 REEP3

Further genes annotated to more specific terms (8):
OSBPL8, STIMATE, OSBPL5, ARV1, ASPH, ATL3, C2CD2L, ATL2
